Organism: Homo sapiens
Source: Harmonizome dataset HMDB Metabolites of Enzymes
Set type: metabolite
Association: protein-metabolite associations by manual literature curation
Measurement: association by literature curation

Genes (9):
- POLB (DNA polymerase beta)
- SLC22A2 (solute carrier family 22 member 2)
- CDA (cytidine deaminase)
- CYP3A4 (cytochrome P450 family 3 subfamily A member 4)
- NT5E (5'-nucleotidase ecto)
- SLC22A1 (solute carrier family 22 member 1)
- DCK (deoxycytidine kinase)
- SLC29A1 (solute carrier family 29 member 1 (Augustine blood group))
- DCTD (dCMP deaminase)

Gene set: Cytarabine
A pyrimidine nucleoside in which cytosine is attached to D-arabinofuranose via a beta-N(1)-glycosidic bond. (Chemical Entities of Biological Interest Ontology, CHEBI_28680)
Link: http://www.hmdb.ca/metabolites/HMDB15122
